Organism: Homo sapiens
Source: ChEA3 tissue library, urinary
Content: genes co-expressed with the factor in samples of this tissue

Co-expressed genes (300):
NDOR1, KLHL17, TELO2, MTA1, QSOX2, THOP1, POLD1, CSNK1G2, ANKRD13B, POLRMT, MEN1, TRMT1, KATNB1, CHTF18, RBM10, KRI1, TMEM201, PIDD1, MED24, SF3A2, ENTR1, ATP13A1, KIF7, UBE2O, SETD1A,
WDR5, NOC4L, CEP131, TRIM28, GMEB2, PELP1, MYBBP1A, RAVER1, AGAP3, ZNF512B, SYMPK, TCOF1, DPH7, INTS1, DCAF15, NELFB, AMH, AXIN1, NCLN, PPRC1, SUPT5H, CTB-50L17.10, SRRT, STRN4, DHX34,
ZMYND19, REXO1, CFAP119, TRABD, ARFGAP1, SMPD4, CNTROB, DVL1, DHX38, PRKCSH, DNMT1, TMEM161A, FBF1, GTF3C5, PRR22, RECQL4, XRCC3, PKN3, CAD, FANCA, SBF1, TOP3B, NUP188, KHSRP, DOT1L,
LIG1, BRAT1, IRAK1, MCM7, RABL6, SPINDOC, ASIC3, NSMF, NPDC1, TNPO2, CHAF1A, KAT2A, MAPK12, PTBP1, DDX54, RTEL1, POLE, EDC4, PAXX, LLGL1, CBX8, HCFC1, ZDHHC8, PKMYT1, MIIP,
TIMM44, CPSF1, TROAP, INCENP, RANBP3, ATAD3A, RAD54L, ZNF777, VARS1, CIZ1, RHOT2, PPAN, NOP2, ZNF579, E2F1, CNOT3, U2AF2, H2AX, CHERP, ADAM11, DUS1L, CC2D1A, PPP6R1, DHX30, RHBDD3,
ELK1, CDT1, TAFAZZIN, BAP1, MCM5, GTPBP3, CCDC22, ASIC1, ATXN2L, UHRF1, DVL2, TRMT2A, CARM1, CDC37, WIZ, PRRT4, CLASRP, FANCG, OTUD5, DXO, LAS1L, DDX39A, AP3D1, LRRC45, DENND4B,
SMARCA4, ADAMTS13, PLK1, KLC2, FHOD1, FGD1, ARHGAP39, KDM5C, AARS2, FBRS, TBL3, FOXG1, HES4, LONP1, E4F1, MAZ, EMD, NT5DC2, DUS3L, SENP3, SGTA, AC093838.4, FZR1, PRCC, EN2,
XRCC1, MYBL2, ZC3H18, SART1, CCHCR1, DDX12P, PHRF1, NOC2L, KIF22, CTU2, GATAD2A, FXR2, DLX1, PMPCA, REXO4, UBA1, MED25, DNAAF5, ADAT3, ERFE, FARSA, FBXL6, ADCY3, EIF4G1, GPSM1,
CENPT, TMEM39B, ZNF335, TONSL, DOLPP1, KRABD3, FBXL19, MTSS2, TCF3, PRR14, TIMELESS, LMNB2, RNF40, STK11, DDX31, TEDC2, TMEM250, TMEM259, TYK2, PANK4, FBRSL1, PRR7, HROB, NCDN, EIF3B,
CAPN10, DHX37, ILF3, TAB1, GDI1, ENTREP3, C1orf159, INO80E, TEDC1, ZNF668, FAAP100, PPP1R26, ERCC2, RNF126, XPO6, OTX1, ACD, XAB2, BCL2L12, TOR2A, MPP3, CDK16, EIF3G, RUVBL2, TSEN54,
CDC45, B4GALT2, TACC3, TBKBP1, ARMC6, DDX56, NACC1, BBC3, MIGA2, MRPL4, NPHP4, UBE2S, ZNF865, ESPL1, OGFR, TRAF2, UNK, IPO4, DNAAF3, GTF3C1, SEC16A, CSNK1E, NCAPH2, RCE1, MCM2,
LRWD1, PSMD3, SCRIB, BAG6, SNRPA, KMT5A, RBM14, ZNF282, PPP5C, MAP2K2, RANGAP1, RTN4R, ZNF212, CAMKK1, SUGP1, NAT14, PPP2R5D, WRAP73, KLF16, MAP2K7, SARS2, POM121, HGS, MEGF8, POLD2

Transcription factor: SNAPC4 (small nuclear RNA activating complex polypeptide 4)
